RSF complex
Macaca mulatta, Gene Ontology annotations

An ISWI complex that contains an ATPase subunit of the ISWI family (SNF2H in mammals) and an RSF1 homolog. It mediates nucleosome deposition and generates regularly spaced nucleosome arrays. In mammals, RSF is involved in regulation of transcription from RNA polymerase II promoters).

Identifier: GO:0031213
Synonyms: remodeling and spacing factor complex
Parent terms: is a ISWI-type complex
Aspect: cellular component
Evidence codes: IBA biological aspect of ancestor; IEA electronic annotation

Genes annotated directly (2):
- SMARCA5 (SWI/SNF related, matrix associated, actin dependent regulator of chromatin, subfamily a, member 5): part of, IEA
- RSF1 (remodeling and spacing factor 1): part of, IEA; IBA
